Set: Glucocorticoids
Species: Homo sapiens
Database: Enrichr library PhenGenI Association 2021
Set type: genes mapped to variants associated with a trait
Resource: https://www.ncbi.nlm.nih.gov/gap/phegeni

Genes (36):
- ARL2BPP7 (ARF like GTPase 2 binding protein pseudogene 7)
- CBX4 (chromobox 4)
- CCND2 (cyclin D2)
- CSGALNACT1 (chondroitin sulfate N-acetylgalactosaminyltransferase 1)
- CWC27 (CWC27 spliceosome associated cyclophilin)
- DBX1 (developing brain homeobox 1)
- GRIK1 (glutamate ionotropic receptor kainate type subunit 1)
- HGF (hepatocyte growth factor)
- HMGB1P41 (high mobility group box 1 pseudogene 41)
- HTATIP2 (HIV-1 Tat interactive protein 2)
- KCNMA1 (potassium calcium-activated channel subfamily M alpha 1)
- KLF14 (KLF transcription factor 14)
- LINC00347 (long independently transcribed non-coding RNA 347)
- LINC00381 (long intergenic non-protein coding RNA 381)
- LSP1P3 (LSP1 pseudogene 3)
- MIR2113 (microRNA 2113)
- MMS22L (MMS22 like, DNA repair protein)
- MTND3P4 (MT-ND3 pseudogene 4)
- NARF (nuclear prelamin A recognition factor)
- NPM1P17 (nucleophosmin 1 pseudogene 17)
- NTM (neurotrimin)
- OSTF1 (osteoclast stimulating factor 1)
- OTX2P1 (OTX2 pseudogene 1)
- PAG1 (phosphoprotein membrane anchor with glycosphingolipid microdomains 1)
- PPP1R9A (protein phosphatase 1 regulatory subunit 9A)
- PURPL (p53 upregulated regulator of p53 levels)
- RAPGEF5 (Rap guanine nucleotide exchange factor 5)
- RNA5SP142 (RNA, 5S ribosomal pseudogene 142)
- RPL18P9 (ribosomal protein L18 pseudogene 9)
- RPL32P14 (ribosomal protein L32 pseudogene 14)
- RPL36AP21 (ribosomal protein L36a pseudogene 21)
- SEMA3C (semaphorin 3C)
- SNX19 (sorting nexin 19)
- TBC1D16 (TBC1 domain family member 16)
- TSGA13 (testis specific 13)
- ZFHX3 (zinc finger homeobox 3)
